Structure: somite 03
Species: Mus musculus
Database: Alliance of Genome Resources curated wild-type expression
Identifier: EMAPA:16175
Parent terms: is a head somite; part of head paraxial mesenchyme
Aspect: anatomical structure

Genes expressed here (6):
- Prtg (protogenin): (TS13, RNA in situ) PMID:16881056
- Jade1 (jade family PHD finger 1): (TS14, knock-in reporter) PMID:14612400
- Lbx1 (ladybird homeobox 1): (TS13, RNA in situ) PMID:10653966
- Cdx1 (caudal type homeobox 1): (TS13, immunohistochemistry) PMID:7900985
- Hoxa3 (homeobox A3): (TS13, RNA in situ) PMID:2904354
- Lmo2 (LIM domain only 2): (TS12, RNA in situ) PMID:10631184
